Alouatta sara: curated Gene Ontology annotations
Source: UniProt-GOA
Evidence codes: ISS sequence or structural similarity

activation of innate immune response (biological process, GO:0002218)
- TRIM5 (Tripartite motif-containing protein 5): involved in, ISS

positive regulation of MAPK cascade (biological process, GO:0043410)
- TRIM5: involved in, ISS

positive regulation of canonical NF-kappaB signal transduction (biological process, GO:0043123)
- TRIM5: involved in, ISS

protein K63-linked ubiquitination (biological process, GO:0070534)
- TRIM5: involved in, ISS

regulation of lipopolysaccharide-mediated signaling pathway (biological process, GO:0031664)
- TRIM5: involved in, ISS

P-body (cellular component, GO:0000932)
- TRIM5: located in, ISS

cytoplasm (cellular component, GO:0005737)
- TRIM5: located in, ISS

cytoplasmic ribonucleoprotein granule (cellular component, GO:0036464)
- TRIM5: located in, ISS

nucleus (cellular component, GO:0005634)
- TRIM5: located in, ISS

plasma membrane (cellular component, GO:0005886)
- MC1R (Melanocyte-stimulating hormone receptor): located in, ISS

proton-transporting ATP synthase complex (cellular component, GO:0045259)
- MT-ATP8 (ATP synthase protein 8): part of, ISS

pattern recognition receptor activity (molecular function, GO:0038187)
- TRIM5: enables, ISS

ubiquitin-protein transferase activity (molecular function, GO:0004842)
- TRIM5: enables, ISS
